Structure: adductor operculi
Species: Danio rerio
Database: Alliance of Genome Resources curated wild-type expression
Description: Is a dorsal, paired hyoid muscle that moves the auditory capsules with the opercles.
Identifier: ZFA:0000465
Synonyms: adductor opercula; adductor operculae
Parent terms: is a hyoid muscle
Aspect: zebrafish anatomy

Genes expressed here (13):
- tnni4b.2 (troponin I4b, tandem duplicate 2): (Larval:Day 4, RNA in situ) PMID:19602390; (Larval:Protruding-mouth, RNA in situ) PMID:19602390
- smyhc2 (slow myosin heavy chain 2): (Larval:Day 4, RNA in situ) PMID:18480160
- actn3a (actinin alpha 3a): (Larval:Day 4, RNA in situ) PMID:19842183
- myf5 (myogenic factor 5): (Larval:Protruding-mouth, RNA in situ) PMID:19409884
- msc (musculin (activated B-cell factor-1)): (Hatching:Pec-fin, RNA in situ) PMID:21347725; (Larval:Protruding-mouth, RNA in situ) PMID:21347725
- six1b (SIX homeobox 1b): (Larval:Protruding-mouth, RNA in situ) PMID:19409884
- thbs4b (thrombospondin 4b): (Larval:Protruding-mouth, immunohistochemistry) PMID:24941943
- ret (ret proto-oncogene receptor tyrosine kinase): (Larval:Protruding-mouth, RNA in situ) PMID:21490065
- smyhc1 (slow myosin heavy chain 1): (Larval:Day 4, RNA in situ) PMID:18480160
- myl2a (myosin, light chain 2a, regulatory, cardiac, slow): (Larval:Protruding-mouth, RNA in situ) PMID:29738878
- actn3b (actinin alpha 3b): (Larval:Day 4, RNA in situ) PMID:19842183
- homer1b (homer scaffold protein 1b): (Hatching:Pec-fin, RNA in situ) PMID:23936160
- tnni2a.4 (troponin I type 2a (skeletal, fast), tandem duplicate 4): (Larval:Day 4, RNA in situ) PMID:19602390
